Organism: Homo sapiens
Source: miEAA, NPInter mature

microRNAs (16):
- hsa-miR-135b-5p
- hsa-miR-149-3p
- hsa-miR-155-3p
- hsa-miR-200b-5p
- hsa-miR-200c-3p
- hsa-miR-205-5p
- hsa-miR-218-1-3p
- hsa-miR-3064-3p
- hsa-miR-329-3p
- hsa-miR-369-3p
- hsa-miR-374c-5p
- hsa-miR-377-3p
- hsa-miR-429
- hsa-miR-6504-3p
- hsa-miR-655-3p
- hsa-miR-670-5p

microRNA set: COA5
